# Allodynia

Organism: Homo sapiens
Source: DisGeNET, all sources
Class: Finding

Score 0.3 or more (84):
ADM, AGER, AGT, AIF1, ALOX12, ALOX5, AVP, BDKRB1, BDKRB2, CACNA2D1, CALCA, CAMK2A, CCKBR, CNR1, CNR2, COMT, CRHR1, CSK, DRD3, EDN1, FOS, GDNF, GFAP, GRIN1, GRIN2B,
HMGB1, HOXD1, HTR2A, IGF1, IL1A, IL1B, IL1RN, IL6, CXCL8, IL10, INSR, ITGA2, KNG1, MC1R, MMP3, MPZ, NGF, NOS1, NOS2, NTF3, TNFRSF11B, OPRM1, P2RX3, PDYN, PNOC,
PRKCE, PRKCG, PRKCZ, MAPK1, MAPK3, MAPK7, MAPK8, MAPK9, PTGER1, PTGS1, PTGS2, PTHLH, RAF1, SCN10A, CCL2, SPARC, SYN2, TAC1, TACR1, THBD, TNF, VIP, TRPV1, CACNA1H, TRPA1,
CARTPT, MFN2, PROKR1, SCN11A, P2RX2, GAL, SLC12A5, TRPV4, PROK2

UMLS: C0458247
